Organism: Homo sapiens
Source: DisGeNET, all sources
Class: Disease or Syndrome

Score 0.3 or more (1):
SLC11A1

Score below 0.1, mostly text-mined (12):
IFNG, ARAF, CD40LG, HPD, PRKN, TNF, CCN6, BCL2L11, AGO2, SEC61A1, VSX1, PERCC1

Disease: Buruli Ulcer
UMLS: C0085568
